Organism: Homo sapiens
Source: miEAA, NPInter precursor

microRNAs (1):
- hsa-mir-26a-1

microRNA set: SHC2
